Organism: Homo sapiens
Source: Harmonizome dataset GO Molecular Function Annotations 2015
Set type: molecular function

Genes (53):
CREBBP ATF2 TBXT TP53BP1 EOMES MEF2D SIN3A BHLHE40 TBX6 EGR2 NHLH2 CIITA MAD2L2 POU1F1 HDAC7 LDB1 NEUROD1 SMAD2 MEF2C SETD3 MEF2A PITX2 PRDM16 TAF9 HEY2
TBX20 BEX1 NCOR1 RB1 ZFPM1 CTNNB1 JUN HIPK2 DHX33 WFS1 RELA HNF4A LMO2 DGKQ HAND2 BHLHE41 PPARG HDAC4 HDAC1 CREB1 EP300 DUSP26 SMAD3 TBX3 NFE2L2
GATA4 ISL1 IFI27

Gene list: activating transcription factor binding
Interacting selectively and non-covalently with an activating transcription factor, any protein whose activity is required to initiate or upregulate transcription. (Gene Ontology, GO_0033613)
Link: http://amigo.geneontology.org/amigo/term/GO:0033613
